Set: OGDH
Species: Homo sapiens
Database: Harmonizome dataset NURSA Protein-Protein Interactions
Description: oxoglutarate (alpha-ketoglutarate) dehydrogenase (lipoamide). This gene encodes one subunit of the 2-oxoglutarate dehydrogenase complex. This complex catalyzes the overall conversion of 2-oxoglutarate (alpha-ketoglutarate) to succinyl-CoA and CO(2) during the Krebs cycle. The protein is located in the mitochondrial matrix and uses thiamine pyrophosphate as a cofactor. A congenital deficiency in 2-oxoglutarate dehydrogenase activity is believed to lead to hypotonia, metabolic acidosis, and hyperlactatemia. Alternative splicing results in multiple transcript variants encoding distinct isoforms.[provided by RefSeq, Sep 2009] (NCBI Entrez Gene Database, 4967)
Link: http://www.ncbi.nlm.nih.gov/gene/4967
Set type: interacting protein
Association: protein-protein associations by co-occurrence of proteins in complexes recovered using IP-MS
Measurement: protein complex by immuno-precipitation followed by mass spectrometry

Genes (10):
DLD, KGD4, OGDHL, ACACA, PDHB, PDHA1, DLAT, FAM161A, DBT, SIAH1
